# Chromosome 17

Organism: Rattus norvegicus
Source: miEAA, miRBase Chromosomes precursor

microRNAs (23):
rno-mir-1896 rno-mir-874 rno-mir-466b-1 rno-let-7d rno-mir-27b rno-mir-466b-3 rno-mir-3596d rno-mir-511 rno-mir-466b-2 rno-mir-6319-2 rno-mir-3566 rno-mir-23b rno-mir-466b-4 rno-mir-6319-1 rno-mir-24-1 rno-mir-3542-1 rno-mir-3074 rno-mir-7a-1 rno-mir-3542-2 rno-let-7a-1 rno-mir-3596b rno-let-7f-1 rno-mir-466c
